# protoporphyrin ferrochelatase activity

Organism: Saccharomyces cerevisiae S288C
Source: Gene Ontology annotations
Aspect: molecular function
Evidence codes: IBA biological aspect of ancestor; IDA direct assay; IEA electronic annotation; IMP mutant phenotype; RCA reviewed computational analysis

Catalysis of the reaction: heme B (protoheme) + H+ = Fe(2+) + protoporphyrin IX.

Genes annotated directly (2):
- HEM15 (ferrochelatase HEM15): enables, IDA PMID:1304908; IMP PMID:2185242; IEA; IBA; 1 more
- MET8 (bifunctional precorrin-2 dehydrogenase/sirohydrochlorin ferrochelatase MET8): enables, IEA

Identifier: GO:0004325
Synonyms: ferro-protoporphyrin chelatase activity; protoheme ferro-lyase (protoporphyrin-forming); protoheme ferro-lyase activity; protoheme ferrolyase activity
Parent terms: is a lyase activity
